xylem vessel member cell differentiation
Arabidopsis thaliana, Gene Ontology annotations

The process in which a relatively unspecialized cell acquires specialized features of a vessel member cell. A vessel member cell is one of the components of a vessel in the xylem. It is a dead cell with the wall between adjacent members being variously perforated and the walls that persist variously thickened.

Identifier: GO:0048759
Parent terms: is a tracheary element differentiation; part of xylem development
Aspect: biological process
Evidence codes: IBA biological aspect of ancestor; IDA direct assay; IGI genetic interaction; IMP mutant phenotype; ISS sequence or structural similarity

Genes annotated directly (11):
- VND7 (vascular related NAC-domain protein 7): involved in, IDA PMID:21284754; IMP PMID:23023171; ISS
- NAC007 (NAC 007): acts upstream of or within, IMP PMID:25148240 | involved in, ISS; IBA
- NAC105 (NAC domain containing protein 105): acts upstream of or within, IMP PMID:25148240 | involved in, ISS; IBA
- NAC076 (NAC domain containing protein 76): acts upstream of or within, IMP PMID:25148240 | involved in, ISS; IBA
- NAC101 (NAC-domain protein 101): involved in, IMP PMID:20952636; IBA
- AT1G08760 (GPI-anchored adhesin-like protein, putative (DUF936)): acts upstream of or within, IGI with AT3G14170 PMID:29133465
- AT5G06610 (lipase (DUF620)): acts upstream of or within, IGI with AT1G58070 PMID:30692538
- ACL5 (S-adenosyl-L-methionine-dependent methyltransferases superfamily protein): acts upstream of or within, IMP PMID:18599510
- EXO70A1 (exocyst subunit exo70 family protein A1): involved in, IMP PMID:27801942
- ANAC026 (NAC (No apical meristem) domain transcriptional regulator superfamily protein): acts upstream of or within, IMP PMID:25148240 | involved in, ISS; IBA
- VND1 (vascular related NAC-domain protein 1): acts upstream of or within, IMP PMID:25148240 | involved in, ISS; IBA
